# silver ion transmembrane transporter activity

Organism: Bos taurus
Source: Gene Ontology annotations
Aspect: molecular function
Evidence codes: IEA electronic annotation

Enables the transfer of silver (Ag+) ions from one side of a membrane to the other.

Genes annotated directly (1):
- SLC31A1 (solute carrier family 31 member 1): enables, IEA

Identifier: GO:0015080
Synonyms: silver transporter activity
Parent terms: is a transition metal ion transmembrane transporter activity
